# telomerase inhibitor activity

Organism: Schizosaccharomyces pombe
Source: Gene Ontology annotations
Aspect: molecular function
Evidence codes: IBA biological aspect of ancestor

Binds to and stops, prevents or reduces the activity of telomerase.

Genes annotated directly (1):
- pot1 (shelterin complex subunit Pot1): enables, IBA

Identifier: GO:0010521
Parent terms: is a enzyme inhibitor activity
